# mmu-miR-676-5p

Organism: Mus musculus
Source: RegNetwork

Targets (3):
Pdpk1, Rnps1, Kcnc1
